Organism: Homo sapiens
Source: miEAA, NPInter mature

microRNAs (86):
- hsa-miR-106a-3p
- hsa-miR-106b-3p
- hsa-miR-1228-3p
- hsa-miR-1283
- hsa-miR-130a-3p
- hsa-miR-130b-3p
- hsa-miR-142-3p
- hsa-miR-152-3p
- hsa-miR-17-3p
- hsa-miR-186-3p
- hsa-miR-18a-3p
- hsa-miR-18b-5p
- hsa-miR-192-3p
- hsa-miR-199a-5p
- hsa-miR-199b-5p
- hsa-miR-19b-1-5p
- hsa-miR-20a-3p
- hsa-miR-20b-3p
- hsa-miR-216a-3p
- hsa-miR-23a-3p
- hsa-miR-23b-3p
- hsa-miR-23c
- hsa-miR-25-3p
- hsa-miR-301a-3p
- hsa-miR-301b-3p
- hsa-miR-302a-3p
- hsa-miR-302b-3p
- hsa-miR-302d-3p
- hsa-miR-302e
- hsa-miR-3065-3p
- hsa-miR-3129-5p
- hsa-miR-3156-5p
- hsa-miR-338-3p
- hsa-miR-34a-3p
- hsa-miR-34c-5p
- hsa-miR-363-5p
- hsa-miR-3666
- hsa-miR-367-3p
- hsa-miR-3681-3p
- hsa-miR-369-3p
- hsa-miR-372-3p
- hsa-miR-373-3p
- hsa-miR-374a-3p
- hsa-miR-374b-3p
- hsa-miR-382-5p
- hsa-miR-425-5p
- hsa-miR-4295
- hsa-miR-433-3p
- hsa-miR-449a
- hsa-miR-449b-3p
- hsa-miR-454-3p
- hsa-miR-4735-5p
- hsa-miR-493-3p
- hsa-miR-493-5p
- hsa-miR-503-3p
- hsa-miR-506-3p
- hsa-miR-516a-3p
- hsa-miR-519d-3p
- hsa-miR-520a-5p
- hsa-miR-520b-3p
- hsa-miR-520c-3p
- hsa-miR-520d-5p
- hsa-miR-520e-3p
- hsa-miR-526b-3p
- hsa-miR-548a-5p
- hsa-miR-548b-3p
- hsa-miR-548c-3p
- hsa-miR-548d-3p
- hsa-miR-548h-5p
- hsa-miR-548i
- hsa-miR-548j-5p
- hsa-miR-548k
- hsa-miR-548n
- hsa-miR-548w
- hsa-miR-551b-3p
- hsa-miR-559
- hsa-miR-5590-3p
- hsa-miR-562
- hsa-miR-613
- hsa-miR-6835-3p
- hsa-miR-7-1-3p
- hsa-miR-7-2-3p
- hsa-miR-802
- hsa-miR-92a-1-5p
- hsa-miR-92b-3p
- hsa-miR-93-3p

microRNA set: CCNG2
